dorsal aorta morphogenesis
Gallus gallus, Gene Ontology annotations

The process in which the anatomical structures of the dorsal aorta are generated and organized. The dorsal aorta is a blood vessel in a single-pass circulatory system that carries oxygenated blood from the gills to the rest of the body. In a single-pass circulatory system blood passes once through the heart to supply the body once.

Identifier: GO:0035912
Parent terms: is a aorta morphogenesis; part of dorsal aorta development
Aspect: biological process
Evidence codes: IEA electronic annotation

Genes annotated directly (3):
- BMPR1A (bone morphogenetic protein receptor type 1A): involved in, IEA
- DLL4 (delta like canonical Notch ligand 4): involved in, IEA
- RBPJ (recombination signal binding protein for immunoglobulin kappa J region): involved in, IEA
